Organism: Homo sapiens
Source: Enrichr library ARCHS4 TFs Coexp
Set type: genes whose expression correlates most with the named gene across public RNA-seq samples
Resource: http://amp.pharm.mssm.edu/archs4

Genes (299):
IFT38, PNMA6B, CARM1LP, ZNF337, GSDMC, MPPED2, GTF2IP7, SLC22A25, ZNF829, PRICKLE1, LLNLF-187D8.1, AC136289.1, FAM153CP, RP3-449O17.1, MTCO1P25, RPS4XP5, TRIM73, LY6G5B, ARHGAP42P5, ZNF286B, UGT2A1, AP4S1, RAD52, PANO1, CCDC148,
SLC71A3P, RPL17P3, ORC4, RP11-173A8.2, INGX, ZNF814, RP11-624J6.2, CEP95, ZNF544, SLC9C2, BAZ2B, PCDHA10, IGHMBP2, ATRX, RP11-307A17.2, RP11-846F4.6, NBPF17P, UBE2Q2P2, ZNF713, NUTM2A, ZNF431, ZC3H8, NDUFS7, POTEJ, DDTL,
PPA2, MED31, TET1, TENM4, ZNF397, RP11-208P4.1, ALG11, SUGT1P3, SIGLEC15, ZNF606, GTF2IRD2P1, PDIK1L, EIF4E2P2, MORF4L1, MRI1, ZNF766, E2F3P2, HDAC2, ZNF738, ZNF486, FAM221A, BNIP3P28, RP11-146N23.1, CERS5, AC092155.1,
POLR2D, ZNF260, RIMKLB, TMSB15B, REDIC1, ZNF7, ZFP82, ZYG11A, TSPAN10, TPTE2P1, ZNF708, TAF1L, SLC35E2A, XKR5, AC136352.2, LRRC34, FGF8, AC025335.1, ZNF969P, NF2, SPDYE3, SRP9, SRP14, SOX4, MYCBPAP,
SCUBE1, KLHL7, MRPL42, RIPPLY3, RP1-76C18.1, NLGN4X, WSB1, AC110926.4, RP5-836E8.1, PGCKA1, ULK4P2, RP11-524L6.2, METTL2B, MRPL48, ZNF583, ZNF677, CEP295NL, ZNF826P, SP4, KATNBL1, AC083899.1, RP11-203I2.2, SPDYE9, NSMCE4A, RP11-124L9.1,
C1orf167, CTC-359D24.3, RP11-15G8.1, MDS2, ZNF791, RP11-286N22.8, AC114755.7, STMN1, NREP, SORBS2, SESTD1, ZNF234, RP11-646I6.3, RDH8, HSPE1P10, ZNF253, RP11-401E9.3, CEP76, ZBTB8B, IPO5P1, CNN3, DPY19L2P4, ARHGAP28, PCDHGA8, RANBP17,
TVP23C, ZSCAN30, SLC30A4, PTBP2, SEZ6, GEMIN6, ITPRIPL1, HEATR4, RP11-460E7.8, RO60, ANK3, PHAX, UBE2V2, TMEM266, ARMH4, TSPAN6, MARK2P8, RFX3, CATSPER2, ZNF556, EPHA3, PRAC2, ZNF254, CCDC38, SCAND3,
ANKRD30B, TIAM2, DELEC1, SRGAP1, BTF3L4, DOCK8-AS1, C2orf92, TSLIG3C, PCDHA9, CDH2, SELENOT, FZD3, CCDC200, CALM2, TMSB15A, RPGRIP1L, WDR17, ST6GAL2, DPYSL2, INO80C, ZNF493, SRGAP3, MTND1P10, ANKRD36C, CMB9-22P13.1,
GRM6, ZNF124, ZNF880, GBX1, SSBP2, SLC26A6, IZUMO1, PGAP1, AC010287.1, PXYLP1, ZNF568, POLN, HCAR1, TRIM13, AC093642.5, RPL5P32, ZNF286A, LCTL, CTD-2026D20.3, RP5-1000K24.2, ZDHHC15, RSPRY1, ZNF99, STK33, ZNF347,
CTB-75G16.1, ZNF613, ZNF714, ZNF626, FAM227A, ZNF480, H2BC19P, LASP1NB, SANBR, SPDYE8, ZNF850, ZNF793, ARHGEF39, CXADR, AASDHPPT, OR7D2, PTCHD1, ZC2HC1A, PPIL6, SPAG7, HTR1D, SSTR2, RP11-430L17.1, CATSPERB, IL17RD,
RP11-1415C14.4, NEMF, ALG14, DNAJA1P3, CBX5, CEP89, CCDC90B, HYPK, AMD1P4, IFT81, ANGPT4, RP11-722G7.1, UNC5D, ZNF426, KBTBD6, ZNF774, ZNF602P, PDE4C, FGF22, RSPH3, AOX2P, LRMDA, WNK3, ZNF559-ZNF177, KHSRPP1,
CTC1, IRGQ, ADD2, KCNH7, AKAP9, DENR, FAM43B, ASB18, POLK, ANKRD62, UNGP1, EEF1A1P6, SLC60A2, ZNF674, AC005281.1, CCDC150, ZNF610, ZNF383, ZNF8, TMEM105, KCTD19, OLA1P3, DENND5B, RRN3P1

Set: ZNF69 human tf ARCHS4 coexpression
